Compounds and their targets, Probes & Drugs
Organism: Homo sapiens

PD241561: HRH3 (biochemical pActivity 7.77)
PD242221: HRH3 (biochemical pActivity 7.79)
PD243060: HRH3 (biochemical pActivity 7.79; cellular pActivity 7.8)
PD242160: HRH3 (biochemical pActivity 7.81)
PD241540: HRH3 (biochemical pActivity 7.82)
PD241651: HRH3 (biochemical pActivity 7.82)
PD241839: HRH3 (biochemical pActivity 7.82)
PD241718: HRH3 (biochemical pActivity 7.82; cellular pActivity 8.96)
PD242824: HRH3 (biochemical pActivity 7.84)
PD241902: HRH3 (biochemical pActivity 7.85)
PD242532: HRH3 (biochemical pActivity 7.85)
PD241985: HRH3 (biochemical pActivity 7.85); KCNH2 (biochemical pActivity 4.42)
PD093354: HRH3 (biochemical pActivity 7.85); SLC6A4 (biochemical pActivity 7.57)
PD242255: HRH3 (biochemical pActivity 7.86)
PD179920: HRH3 (biochemical pActivity 7.89)
PD241429: HRH3 (biochemical pActivity 7.89)
UCL-1390: HRH3 (biochemical pActivity 7.92)
PD241796: HRH3 (biochemical pActivity 7.92)
PD178239: HRH3 (biochemical pActivity 7.92; cellular pActivity 8.64)
PD241564: HRH3 (biochemical pActivity 7.93)
ST-1025: HRH3 (biochemical pActivity 7.95; cellular pActivity 7.95)
PD177909: HRH3 (biochemical pActivity 7.96)
JNJ-28583867: HRH3 (biochemical pActivity 7.97); SLC6A4 (biochemical pActivity 8.43)
PD241135: HRH3 (biochemical pActivity 7.98)
PD184288: HRH3 (biochemical pActivity 8.0)
PD241314: HRH3 (biochemical pActivity 8.0); CYP2D6 (biochemical pActivity 5.7)
ICX5608870: HRH3 (biochemical pActivity 8.02)
PD093366: HRH3 (biochemical pActivity 8.02); SLC6A4 (biochemical pActivity 8.57)
PD241537: HRH3 (biochemical pActivity 8.05)
PD093362: HRH3 (biochemical pActivity 8.06); SLC6A4 (biochemical pActivity 8.92)
PD242545: HRH3 (biochemical pActivity 8.07)
GT-2331: HRH3 (biochemical pActivity 8.09; cellular pActivity 8.67); HRH4 (biochemical pActivity 7.29)
PD178305: HRH3 (biochemical pActivity 8.13); KCNH2 (biochemical pActivity 4.4; cellular pActivity 5.0)
PD093040: HRH3 (biochemical pActivity 8.13); SLC6A4 (biochemical pActivity 8.01)
PD093022: HRH3 (biochemical pActivity 8.13); SLC6A4 (biochemical pActivity 8.28)
PD092664: HRH3 (biochemical pActivity 8.14); SLC6A4 (biochemical pActivity 8.33)
PD241789: HRH3 (biochemical pActivity 8.15)
ICX5608871: HRH3 (biochemical pActivity 8.16)
PD179955: HRH3 (biochemical pActivity 8.17)
PD243475: HRH3 (biochemical pActivity 8.17)
